Set: ilk
Species: Danio rerio
Database: FishEnrichr library GO Biological Process 2018
Set type: genes annotated to a Gene Ontology biological process

Genes (37):
ext2, smo, and1, acvr1l, smarcal1, tmem165, sema3d, b3gat3, camk1da, tfap2a, mbtps2, col11a2, dlx1a, nrp1a, ddrgk1, enpp2, and2, wnt9a, dlx2a, tfap2b, mmp14b, kat6a, sec13, mmp14a, ostn,
slc35b2, runx3, mbtps1, dlx5a, loxa, dcn, gpc4, dcaf7, rerea, gcm2, sparc, yap1
